DNA-(apurinic or apyrimidinic site) endonuclease activity
Macaca mulatta, Gene Ontology annotations

Catalysis of the cleavage of the C-O-P bond in the AP site created when DNA glycosylase removes a damaged base, involved in the DNA base excision repair pathway (BER).

Identifier: GO:0003906
Synonyms: abasic deoxyendoribonuclease activity; AP deoxyendoribonuclease activity; apurinic deoxyendoribonuclease activity; apurinic/apyrimidinic endodeoxyribonuclease activity; apyrimidinic deoxyendoribonuclease activity; deoxyribonuclease (apurinic or apyrimidinic) activity
Parent terms: is a DNA endonuclease activity
Child terms with annotated genes: class II DNA-(apurinic or apyrimidinic site) endonuclease activity (1); class I DNA-(apurinic or apyrimidinic site) endonuclease activity (10)
Aspect: molecular function
Evidence codes: IBA biological aspect of ancestor; IEA electronic annotation; ISS sequence or structural similarity

Genes annotated directly (5):
- A0A5F7ZTT7: enables, IBA
- HMGA2 (high mobility group AT-hook 2): enables, ISS
- RPS3 (ribosomal protein S3): enables, IEA
- TATDN3 (TatD DNase domain containing 3): enables, IEA
- NEIL2 (nei like DNA glycosylase 2): enables, IEA

Genes annotated directly: enables, IBA; IEA (6):
- NEIL3 (nei like DNA glycosylase 3)
- NEIL1 (nei like DNA glycosylase 1)
- NTHL1 (nth like DNA glycosylase 1)
- APEX1 (apurinic/apyrimidinic endodeoxyribonuclease 1)
- APEX2 (apurinic/apyrimidinic endodeoxyribonuclease 2)
- APLF (aprataxin and PNKP like factor)

Further genes annotated to more specific terms (5):
- POLB (DNA polymerase beta)
- XRCC5 (X-ray repair cross complementing 5)
- OGG1 (8-oxoguanine DNA glycosylase)
- ALKBH1 (alkB homolog 1, histone H2A dioxygenase)
- XRCC6 (X-ray repair cross complementing 6)
